vacuolar membrane
Homo sapiens, Harmonizome dataset COMPARTMENTS Curated Protein Localization Evidence Scores

The lipid bilayer surrounding the vacuole and separating its contents from the cytoplasm of the cell. (Gene Ontology, GO_0005774)

Set type: cellular component
Association: protein-cellular component associations by integrating evidence from manual literature curation
Measurement: association by literature curation

Genes (228):
ATP6V1F RPTOR VPS11 VPS18 SCARB1 SCARB2 MARCHF8 TMEM175 SLC15A3 AP3D1 HLA-DPB1 RAB14 GAA ATG9A ATP6V1D WIPI1 MYO7A MYL11 ATP11A ATP11C IFITM3 ENPEP CD1B CD1D SLC30A2
NEU1 STX7 MARCHF9 NAPG SLC44A2 GNAQ HLA-DRB5 HLA-DRB4 HLA-DRB1 HLA-DRB3 TPCN2 MCOLN1 CD63 CD68 LITAF VAMP8 VAMP7 TMEM63A GPLD1 SLC26A11 RDH14 GBA1 RAB2A SPNS1 ZFYVE26
ATP6V1A VPS16 ATP6V1G1 ARL8A ARL8B STARD3 AP3B1 CP GABARAPL2 SLC11A2 EGF HPSE LAMTOR1 LAMTOR2 VPS33B TMEM106B DPP4 STX17 SLC2A8 ABCC10 VASN MIOS TMEM192 MFSD8 VPS33A
TLR3 PI4K2A RILP ATP13A2 VPS4B VPS41 AHNAK NCSTN ATP6V1B2 DNAJC5 RNF13 ENPP1 RMC1 GNAI3 GNAI1 NSF DEPDC5 HLA-DRA ACP3 ACP2 CYB561A3 MAP1LC3B MAP1LC3A RRAGB RRAGA
ATP6V1H CLCN5 ATP6V0D2 MTOR STK11IP ECE1 SPG11 ATP6V0A2 ATP6V0A4 GNA11 UBA52 CTNS TMEM59 STARD3NL HLA-DMA LAMP1 LAMP2 LAMP3 ATP6V0C ATP6V0B WDR11 OCA2 AP3M1 PLD1 VTI1B
P2RX4 COL6A1 GDAP2 ABCB9 LRP2 HLA-DQA1 HLA-DOA TPCN1 GPR143 TECPR1 DNAJC13 WDR41 TCIRG1 MFSD12 SLC12A4 SLC29A3 ATP6V1E1 TMBIM1 HLA-DOB SLC36A1 MEAK7 FLOT1 HLA-DQB1 RAB5C PGAP6
HLA-DQB3 CLN3 LNPEP GABARAP NPC1 CLCN6 CLCN7 HLA-DPA1 SPHK2 SPPL2B SPPL2A SIDT2 ABCA2 CLN5 GNB2 TMEM165 ATP6V1C1 ATP6V1C2 SLC66A1 SLC17A5 ANKFY1 HGSNAT SLC35F6 ATP6V0D1 M6PR
VPS35 VPS39 ANPEP GNB4 GNB1 MYO6 OSTM1 DAGLB HLA-DMB HLA-DQB2 TLR9 BLOC1S1 AP1S1 AP1G1 VMP1 TLR7 ANXA6 AP1S3 RAB7A CD74 TMEM79 ARRB1 MARCHF1 AP1M1 AP1M2
SLC15A4 ANXA2 AP1S2 TRIM23 OSBPL1A AP2M1 DAB2 AP1B1 LMBRD1 PSAP TLR8 HLA-DQA2 ATP6V1B1 PLEKHF1 PSEN2 PSEN1 ATG16L1 RPN2 SLC3A1 SBF2 ATP6V1G2 ATP6V1G3 STX8 VAC14 ATP6V0A1
LAPTM5 MTMR2 HRG
